Organism: Macaca mulatta
Source: Gene Ontology annotations
Aspect: molecular function
Evidence codes: IBA biological aspect of ancestor; IEA electronic annotation

Genes annotated directly (1):
- PTCH1 (patched 1): enables, IBA; IEA

GO term: hedgehog receptor activity
Combining with a member of the hedgehog protein family and transmitting the signal across the membrane to initiate a change in cell activity.
Identifier: GO:0008158
Synonyms: patched activity
Parent terms: is a transmembrane signaling receptor activity
